oxybenzone
Homo sapiens, DSigDB

Evidence: ChEMBL activity

Targets (4):
- ALDH1A1 (aldehyde dehydrogenase 1 family member A1): Potency 31622.8 nM
- CYP1A2 (cytochrome P450 family 1 subfamily A member 2): AC50 1584.89 nM
- HPGD (15-hydroxyprostaglandin dehydrogenase): Potency 14125.4 nM; Potency 15848.9 nM
- HTT (huntingtin): Potency 11220.2 nM
